# PMC6347283 F1

Organism: Homo sapiens
Source: Enrichr library PFOCR Pathways 2023
Set type: genes read from a pathway figure of a published paper
Resource: https://pfocr.wikipathways.org/

Genes (10):
DDIT4, IRS1, MAPK1, PTEN, RHEB, RRAGA, RRAGC, TBC1D7, TSC1, TSC2

Study: PMC6347283
